Organism: Mus musculus
Source: miEAA, miRTarBase mature

microRNAs (1):
- mmu-miR-3065-5p

microRNA set: Kdm5d
